Compounds and their targets, Probes & Drugs
Organism: Homo sapiens

PD170461: MALT1 (covalent; biochemical pActivity 7.31)
PD170479: MALT1 (covalent; biochemical pActivity 7.34)
PD170477: MALT1 (covalent; biochemical pActivity 7.35)
PD170447: MALT1 (covalent; biochemical pActivity 7.36)
PD170449: MALT1 (covalent; biochemical pActivity 7.37)
PD170425: MALT1 (covalent; biochemical pActivity 7.39)
PD170415: MALT1 (covalent; biochemical pActivity 7.4)
PD170421: MALT1 (covalent; biochemical pActivity 7.4)
PD170457: MALT1 (covalent; biochemical pActivity 7.4)
PD170481: MALT1 (covalent; biochemical pActivity 7.47)
PD170435: MALT1 (covalent; biochemical pActivity 7.66)
PD170472: MALT1 (covalent; biochemical pActivity 7.7)
SCM-02-138: MALT1 (covalent; biochemical pActivity 8.0)
ocipumaltib: MALT1 (inhibitor)
JNJ-67856633: MALT1 (inhibitor; biochemical pActivity 7.13)
safimaltib: MALT1 (inhibitor; biochemical pActivity 7.13); JAK2 (inhibitor; biochemical pActivity 6.26)
MLT-748: MALT1 (inhibitor; biochemical pActivity 7.89; cellular pActivity 7.16)
SGR-1505: MALT1 (inhibitor; biochemical pActivity 8.0)
PD194003: MALT1 (inhibitor; covalent)
PD194634: MALT1 (inhibitor; covalent)
compound 20c [PMID: 34181850]: MALT1 (inhibitor; covalent; biochemical pActivity 5.28)
PD180345: MAN1 (biochemical pActivity 4.28)
IMINORIBITOL: MANBA (biochemical pActivity 4.75); SIS (biochemical pActivity 4.39); MAN1B1 (biochemical pActivity 5.9)
PD219032: MAOA (biochemical pActivity 10.95); MAOB (biochemical pActivity 6.06)
PD178433: MAOA (biochemical pActivity 4.0); MAOB (biochemical pActivity 6.85)
PD178314: MAOA (biochemical pActivity 4.0); MAOB (biochemical pActivity 6.96)
PD230699: MAOA (biochemical pActivity 4.03); MAOB (biochemical pActivity 7.2)
PD184549: MAOA (biochemical pActivity 4.05); MAOB (biochemical pActivity 5.32)
PD182482: MAOA (biochemical pActivity 4.28); MAOB (biochemical pActivity 5.36)
(1-Phenylcyclopropyl)methylamine: MAOA (biochemical pActivity 4.3); MAOB (biochemical pActivity 4.3); TAAR1 (cellular pActivity 5.3)
PD180569: MAOA (biochemical pActivity 4.33); MAOB (biochemical pActivity 5.03)
PD217857: MAOA (biochemical pActivity 4.33); SIGMAR1 (biochemical pActivity 7.13); DRD2 (cellular pActivity 6.32)
WAY-310445: MAOA (biochemical pActivity 4.34); MAOB (biochemical pActivity 4.75)
PD217398: MAOA (biochemical pActivity 4.39); MAOB (biochemical pActivity 5.1)
PD177782: MAOA (biochemical pActivity 4.4); MAOB (biochemical pActivity 5.62)
PD217394: MAOA (biochemical pActivity 4.42); MAOB (biochemical pActivity 4.82)
PD134758: MAOA (biochemical pActivity 4.42); MAOB (covalent; biochemical pActivity 5.7)
PD006318: MAOA (biochemical pActivity 4.51); PRSS1 (biochemical pActivity 4.7)
PD119657: MAOA (biochemical pActivity 4.54); MAOB (biochemical pActivity 5.6); CISD1 (biochemical pActivity 5.76)
ALEPH-4: MAOA (biochemical pActivity 4.56)
